# ALX4 (ALX homeobox 4)

Organism: Homo sapiens
Source: ChEA3 tissue library, heart
Content: genes co-expressed with the factor in samples of this tissue

Co-expressed genes (300):
SLC8A3, SMTNL1, PPP1R27, CACNG1, MYBPC2, TNNI2, MYH1, AMPD1, PPDPFL, MYL1, CACNA1S, IGFN1, MYH2, MYL11, MYF6, ITIH6, TMOD4, TNNC2, NEB, ATP2A1, RYR1, MYLK2, MYBPC1, SIX1, ART1,
PRKAG3, CLCN1, ARPP21, LRRC30, UCP3, AGBL1, TP63, LBX1, ATP2B2, PRKCQ, PFKFB1, NOS1, LRRC3B, DUSP29, SCN4A, SH2D1B, STAC3, PADI2, CHRNA10, ARX, SLC36A2, BIN1, CIMIP2B, KLHL40, MYOZ1,
RP11-390M11.1, TMEM52, RP11-259P15.4, CA3, CALML6, TNNT3, FHL3, CHRND, MYH3, SALL4P7, SLAMF6P1, USP6, RP5-966M1.6, NEURL1, UNC13C, BOLL, MYH8, ADARB2, ANKRD23, RP11-46I8.4, TBX15, TMEM233, KRT18P62, CASTOR3P, MYOZ3,
KCNA7, PLCD4, HNRNPA1P66, FGF6, PHKA1P1, RP11-345K20.2, JPH1, ANKRD39, YIPF7, DDIT4L, PYGM, TNNT1, FBP2, PA2G4P3, ASB5, ITGB6, KIAA0408, ADCY2, DENND2C, MSTN, RP11-730A19.5, CDH20, SNRPGP4, AF121897.4, HSPA8P6,
RP11-18B3.3, AGMAT, ATP1B4, STAG3, RHOBTB1, RBM22P1, SLN, PAX7, MFSD1P1, CASQ1, VGLL2, CACNB1, MYOT, BEST3, MYH15, PAX3, FAM181A, AQP4, ACTN3, CXCR6, CASTOR2, GBX1, CNKSR1, RP11-259G18.2, TRIM72,
RPL18AP3, SERBP1P6, SIX4, HNRNPA1P70, KERA, KCNT1, PHKA1, TSPYL6, CDHR4, RP5-1087E8.2, HDAC4, AC096664.2, RP11-497H16.5, KRT42P, ELOCP33, AC017028.1, DIRAS2, CLTCL1, MYF5, RP11-1042B17.2, ABLIM2, PFKFB3, RPL13AP5, CCR9, SDAD1P4,
AC096949.1, RYR3, ASB16, ZIC4, LSMEM1, TMEM38A, DYRK1B, KLHL41, ATP1A4, CHAD, RPS2P46, C14orf39, PDE4C, MYOD1, SPATA31G1, SYCP1, CCNL2P1, AC069542.1, MAP2K6, KRTAP9-6, MYOG, CAPN3, KLHL33, CHRNB1, CFAP100,
CTD-2540L5.9, SLC38A4, APOL5, RP11-5N19.3, RPL21P122, MYLK4, CMBL, MAMSTR, MSS51, PCNT, EGF, IL12RB2, CNNM3, RPS6P20, KNOP1P4, AC013439.4, AC004019.10, OR10AD1, PKNOX2, CTRC, DEPTOR, RP11-64B16.2, HYAL4, FEM1A, RP11-328L11.1,
RP11-1023L17.2, SYPL2, MEGF10, AL354828.2, MYOC, MAPK12, PSMD10P2, RNF157, RPL18AP2, ITGAD, RP11-368J22.2, MSANTD1, USF3, TMCO2, KIAA1217, FLT1P1, IGHVII-28-2, RP3-340B19.5, RP11-346I3.2, CTD-2265D6.2, ASB4, RBM22P2, TMEM14EP, CTD-2146O16.1, ASB12,
SETBP1, RP11-2I17.1, KLHL34, NT5C1A, MAPT, LINGO4, NUP210L, GHR, AMPD3, KRT17P4, SHROOM2P1, AC016712.1, KCNS3, UBAP1L, RAPSN, CTD-2651B20.5, GUSBP5, UNGP1, AC073072.1, ANGPTL7, DUSP13B, IAPP, C10orf71, SSH2, RP11-528A10.2,
AC111200.2, MN1, MLXIP, RP13-198D9.4, AL353898.1, AC074019.2, CD22, DMRT2, ZBTB16, CDH18, GPD1, GTF2IP11, USP25, IGHVII-20-3, RASA4B, IL23R, OSBPL6, ZNF423, PALS2, PYGO1, CSTL1, CTB-134H23.3, HJV, FLYWCH1P1, RP11-486O13.5,
AL132640.1, DDX3P1, RORC, SH2B2, BNIP3P37, RP11-1348G14.1, GDA, LRP1B, IGHVII-44-3, MEF2C, RP11-392A14.9, GPR141, SCN3B, TRIM7, TERB1, KCNJ11, MRPS21P7, AC004953.1, GNAL, UBE2G1, RORA, AC136352.3, AC005086.1, FAM184B, AL645728.1
